Organism: Homo sapiens
Source: Rat Genome Database disease ontology annotations
Evidence codes: IAGP association of genotype and phenotype

Genes annotated directly (1):
- FLG2 (filaggrin 2): IAGP from OMIM

Disease: peeling skin syndrome 6
A peeling skin syndrome that has material basis in homozygous mutation in the FLG2 gene on chromosome 1q21.3.
Identifier: DOID:0070525
Synonyms: PSS6
Parent terms: is a peeling skin syndrome
